# GUGGGUU

Organism: Homo sapiens
Source: miEAA, miRBase Seed family mature

microRNAs (1):
- hsa-miR-6793-5p
